Relations of Homo sapiens ARL2 in MSigDB transcription factor motif sets, through Pathway Commons

ARL2 has its expression controlled by E4F1; MAZ; MYC.